Organism: Homo sapiens
Source: GTRD 20.06
Method: at least one ChIP-seq meta-cluster of the factor in the promoter, -1000 to +100 bp from the transcription start site

Bound genes (24):
- BLCAP (BLCAP apoptosis inducing factor)
- ZNF446 (zinc finger protein 446)
- SUGT1-DT (SUGT1 divergent transcript)
- SH3PXD2A-AS1 (SH3PXD2A antisense RNA 1)
- ENSG00000272772
- AAGAB (alpha and gamma adaptin binding protein)
- ZNF426-DT (ZNF426 divergent transcript)
- IK (IK cytokine)
- ENSG00000260342
- MYG1 (MYG1 exonuclease)
- IQCH (IQ motif containing H)
- PNISR (PNN interacting serine and arginine rich protein)
- AC012313.7
- FAABTP (fatty acid amide binding transmembrane protein)
- NDUFA2 (NADH:ubiquinone oxidoreductase subunit A2)
- BLOC1S2 (biogenesis of lysosomal organelles complex 1 subunit 2)
- AL109614.1
- ZNF426 (zinc finger protein 426)
- PPP2CA (protein phosphatase 2 catalytic subunit alpha)
- ZNF335 (zinc finger protein 335)
- GPN1 (GPN-loop GTPase 1)
- CCDC121 (coiled-coil domain containing 121)
- ENSG00000270177
- ARL6IP1 (ARL6 interacting reticulophagy regulator 1)

Factor: MSX2 (msh homeobox 2)
